Regulator: SAP30BP (SAP30 binding protein)
Species: Homo sapiens
Database: RegNetwork

Targets (3):
SUPT5H SAP30 PUF60
